Organism: Mus musculus
Source: Enrichr library Allen Brain Atlas
Set type: genes expressed above or below the brain average in a brain structure
Resource: http://www.brain-map.org/

Up-regulated or higher (301):
Abcc6, Acaa2, Ace, Adcy5, ADH1C, Adora2a, Ak7, Alg10, Alk, Ankrd45, Ap4m1, Hap1, Apobec4, Aqp1, Ar, Arhgap10, Arhgap23, Artn, Arx, Ascl1, Atxn1, Avp, B9d1, Baiap3, Bcl11b,
Btg3, C11ORF94, C11ORF96, C19ORF57, C1ORF192, C22ORF23, C2ORF40, C3ORF70, C6ORF201, C7ORF34, Ca12, Ca13, Ca9, Cacna2d3, Calml4, Capsl, Cartpt, Catsperb, Ccdc78, Ccna2, Ccnd2, Cd209a, Cd9, Cdc42ep3, Cel,
Cenph, Cfap100, Cfd, Chlsn, Chmp1b, Chrng, Cidec, Clec4d, Clic3, Col6a1, Col8a2, Cop1, Coq8b, Cpne2, Cpne5, Crabp1, Crhr2, Crls1, Crybg3, Crym, Csrp1, Ctnna1, Ddah1, Dgat2, Dlx6,
Dnajb13, Dnali1, Dock10, Drd1, Drd2, Dsg4, Dynlrb2, Dzip1l, Ecel1, Efhc1, Enkur, Epo, Ergic2, Erlin1, Esr1, Esr2, Esyt3, Exosc6, Ezr, Fam151b, Fam53a, Fkbp10, Fmo5, Folr1, Foxm1,
Frmd8, Fyb2, Fzd5, Gabrg1, Gad1, Gad2, Gbgt1, Ggh, Glt6d1, Gnai2, Gnal, Got1l1, Gpc3, Gpr101, Gpr17, Gpr22, Gpr6, Gpr83, Gpr88, Gprin3, Gpx1, Ngb, Gucy1a1, H1f6, Hacl1,
Hnrnph3, Hs2st1, Htr1b, Hydin, Id4, Ikzf2, Il17re, Il1rl2, Il36a, Inf2, Itga5, Itgae, Kcna4, Kcnab1, Kcnip2, Kcnj2, Kcnq5, Kdm3a, KIAA1211L, KIAA2018, Lca5l, Lef1, Lhfpl4, Lingo3, LOC101929327,
LOC101929469, Lpo, Lrrc23, Lrrc36, Magel2, Man1a, Meis2, MGC50722, Mgmt, Mki67, Moxd1, Msrb3, Msx1, Msx2, Musk, Myo1a, Myo7a, N4bp2, Naa30, Nat8b-ps, Nell1, Nenf, Nid2, Npl, Npy2r,
Nrp2, Nts, Nup37, Ocm, Odad1, Odad2, Oprk1, Or4k5, Or51a7, Or52b4, Or6a2, Otof, Otulinl, P3h3, Pabpc4l, Pbxip1, Pcdh8, Pcolce, Pde10a, Pde1c, Pde7b, Pdgfra, Pdilt, Pdyn, Peg10,
Pex7, Pheta2, Phka1, Pias2, Plekhb1, Plekhg1, Plk2, Pnck, Poll, Pou4f3, Ppp1r2, Pramel13, Prkar2b, Prlr, Ptchd3, Rab31, Ramp3, Rarres2, Rasd2, Rbm27, Rbp1, Rcn1, Rdh5, Rem2, Rgs2,
Rgs20, Rgs9, Rgs9bp, Ric8b, RNASET2, Rps6ka2, Rrm2, S100pbp, Saxo4, Scn5a, Sec31b, Sema4d, Serpina7, Serpina9, Serpinh1, Sertad4, Sesn2, Sesn3, Sh2d5, Sh3gl3, Slc12a1, Slc16a8, Slc17a8, Slc31a1, Slc32a1,
Slc40a1, Snip1, Snx31, Sowaha, Sox4, Spag16, Spata18, Spg21, Spock3, Steap1, Stk26, Strn, Syce1, Syt10, Syt6, Sytl4, Tac2, Tacr1, Tbc1d8, Tcp11x2, Tfap2e, Thbs3, Tifa, Tmem215, Tmem232,
Tmem237, Tmem35a, Tmem86a, Tomm70a, Traip, Trim55, Trim72, Trpc4, Trpm3, Trpv4, Ttc21a, Ttr, Txndc2, Unc93a, Vamp5, Vamp7, Vwa3a, Wdr86, Wfdc2, Wfs1, Whrn, Zc3h12d, Zdbf2, Zfp667, Zswim5,
Zswim6

Down-regulated or lower (300):
Aadac, Aard, Abcd4, Abhd8, Acaca, Acad11, Actr10, Adprhl1, Agap3, Aimp2, Akr7a5, Akt1s1, Alg1, Ankrd34a, Apba1, Apbb3, Aplnr, Arhgdig, Arhgef1, Arl4c, Armcx3, Asb6, Tat, Atg7, Azin1,
B3galnt2, B3gat3, B4galt5, Barx2, Bcl7b, Brsk2, Bscl2, Btd, Bysl, C10ORF88, C18ORF32, C18ORF54, C19ORF60, Ccdc127, Ccdc28b, Ccnh, Cd34, Cd72, Cdk16, Cds1, Cds2, Cdyl2, Cept1, Chfr, Cibar1,
Cisd2, Clint1, Clock, Clybl, Cnr2, Cog5, Col19a1, Cox11, Cpeb1, Csdc2, Csnk2b, Cspp1, Cxcr2, CYP4F8, Dand5, Dcdc2a, Dctd, Dnaja1, Dnase1l1, Dram1, Drg2, Ehmt2, Eif2b4, Eif4a3, Eif5,
Eipr1, Elf2, Eloc, Elovl6, Emilin2, Eml4, Eps8l3, Ergic1, Fam89b, Farsa, Fgf15, Fhod3, Fosl1, Fundc1, G6pc1, Gale, Galnt9, Gas1, Gins1, Glb1, Gle1, Glrx, Gls, Gng3, Gnpda1,
Gon4l, Gpr18, Grip2, Gsc, Gstm4, Gtpbp6, Gucy1a2, Hacd1, Haus8, Hax1, Hebp2, Hecw1, Hes7, Hmga1, Igsf21, Ikbkb, Impa2, Ina, Insig1, Ints8, Irf9, Jam2, Kat8, Kcnj3, KIAA0196,
Klc2, Kpna1, Laptm4a, Las1l, Lctl, Ldhd, Lhx5, Lmna, Lmo1, LOC100129361, Lrrfip1, Lsamp, Mab21l1, Mafg, Mapk11, Mapk8, Mast1, Mastl, Matn1, Mcrs1, Med24, Meox1, Mepe, Mfsd6, Mgat5,
Mlx, Mmaa, Mrpl18, Mrpl32, Mrpl43, Mrpl47, Mrpl9, Mrps2, Mrps22, Mrps34, Mtf1, Mthfsd, Naa15, Necab3, Nfkbie, Nlrp5, Myc, Nop53, Nr1d1, Nrn1, Nsmce1, Nt5dc3, Nuak1, Nup54, Nutf2,
Orai1, P4ha2, Paics, Pakap, Pam16, Parn, Patz1, Pcdha12, Pdk3, Pex11a, Pex14, Pik3ap1, Pip4p2, Pitrm1, Pla2g10, Plg, Plscr3, Polr3k, Pomp, Ppcs, Ppm1a, Ppm1g, Ppp3r2, Prelid3b, Prmt7,
Prpf3, Psme3, Ptpn14, Rab11fip5, Rara, Rbm38, Rims1, Rnf115, Rnf185, Rnf19b, Rnf222, Rnf40, Rnps1, Rpp25, Rtn4ip1, Rusc2, Rxylt1, Sack1h, Scand1, Scnn1g, Sec23a, Sec24b, Senp5, Septin10, Serac1,
Sfn, Sh3gl2, Siglece, Sirt5, Slc20a1, Slc25a46, Slc25a5, Slc30a3, Slc38a12, Slc38a7, Slc5a1, Slu7, Snap91, Snrnp25, Snx11, Spata20, Sprr1a, Srp68, St3gal3, St8sia5, Stmn3, Stxbp1, Suds3, SULT1C3, Synj2bp,
Szt2, Tada2b, Taf13, Tanc1, Tapt1, Tars1, Tbrg4, Tcea3, Tgfb3, Thap1, Thoc5, Tmem117, Tmem150c, Tmem9b, Tnfrsf21, Tomm40l, Traf5, Traf7, Trappc4, Treml1, Trmt11, Trmt112, Trmt6, Tsc22d4, Ttc4,
Ubash3a, Ube2a, Ubxn2a, Uchl5, UGT2B28, Uso1, Usp16, Usp36, Utp3, Vav1, Vps16, Vps18, Vsnl1, Wdr18, Wiz, Wwox, Yars2, Ythdf1, Zbtb24, Zdhhc5, Zfp622, Zfp628, Zfp639, ZNF790, Zyx

Gene set: bed nucleus of the stria terminalis, mediocentral division
